Organism: Xenopus tropicalis
Source: Alliance of Genome Resources disease annotations
Evidence codes: IEA electronic annotation

Associated genes (3):
- LOC100487834 (aquaporin-4): marker via orthology, IEA based on AQP4 (Hsa)
- aqp4 (aquaporin 4): marker via orthology, IEA based on AQP4 (Hsa)
- polg (polymerase (DNA) gamma, catalytic subunit): implicated via orthology, IEA based on POLG (Hsa), Polg (Rno); IEA based on MIP1 (Sce), POLG (Hsa), PolG1 (Dme)

Disease: Alpers-Huttenlocher syndrome
A mitochondrial DNA depletion syndrome that is characterized by a clinical triad of psychomotor retardation, intractable epilepsy, and liver failure in infants and young children, and has material basis in autosomal recessive inheritance of homozygous or compound heterozygous mutation in the nuclear gene encoding mitochondrial DNA polymerase gamma (POLG) on chromosome 15q26.
Identifier: DOID:0080122
Synonyms: Alper's disease; Alper's syndrome; Alper disease; Alpers' disease or gray-matter degeneration; Alpers diffuse degeneration of cerebral gray matter with hepatic cirrhosis; Alpers disease
Parent terms: is a autosomal recessive disease; is a mitochondrial DNA depletion syndrome; is a cerebral degeneration; is a liver cirrhosis; is a mitochondrial encephalomyopathy; is a Demyelinating Autoimmune Diseases, CNS
